Relations of Homo sapiens TMEM132D in curated interaction databases, through Pathway Commons

TMEM132D interacts with PPP1CA (IntAct/BioGRID) [PMID 19389623].